GO term: 1-deoxy-D-xylulose kinase activity
Species: Escherichia coli K-12
Database: Gene Ontology annotations
Description: Catalysis of the reaction: 1-deoxy-D-xylulose + ATP = H+ + 1-deoxy-D-xylulose 5-phosphate + ADP.
Identifier: GO:0103020
Parent terms: is a phosphotransferase activity, alcohol group as acceptor
Aspect: molecular function
Evidence codes: EXP inferred from experiment; IEA electronic annotation

Genes annotated directly (1):
- xylB (xylulokinase): enables, EXP PMID:11168365; IEA
